# Parietal_lobe (part 3 of 4)

Organism: Homo sapiens
Source: Enrichr library Jensen TISSUES
Set type: genes or proteins expressed in a tissue or cell type
Resource: http://tissues.jensenlab.org/

Genes, continued:
TMOD2, SCN1A, CD9, SYT12, DDX52, TMEM117, ANK1, IGF2, CDC42EP2, IMPDH2, TAFA4, CHRD, CCT4, RAB3D, IGFBP2, DLX1, SMARCA2, RNF216, PDCL2, COQ10A, TRMT13, ICAM1, WDR7, ALDH1A1, PPFIA1,
NSG2, PRICKLE2, SWT1, TMEM203, SMARCB1, CCDC25, U2AF1, ARMCX2, TMEM25, EARS2, GRIK5, CCSER1, COX11, ALG3, MAF, ZBTB10, SLC25A20, PRR14, BTD, KIFC3, HDAC2, SLC39A9, PDCL, STARD10, PPHLN1,
ERCC3, IFRD1, HMGCS1, SLC25A28, ZNF607, ZNF581, MAP3K10, USP35, ZNF773, IRF9, APRT, MLLT6, FOXP3, SLC71A1, AP5S1, KPNA6, FLYWCH2, PSMD8, SDCCAG8, AKAP8, MSANTD4, ARRDC1-AS1, TAF3, CHRNE, ARHGAP29,
WSCD2, MANBAL, CLASP1, TSR2, DYRK1A, CYRIB, RCHY1, EIF3F, B3GAT2, RPL10L, IVNS1ABP, KLHL9, TIMM10B, MROH1, CASD1, CAMTA1, AIF1L, MAPK4, YIPF1, KRTCAP2, RPL35A, ABHD6, LRPAP1, DSCAM, TLN1,
GJA9, DNAJA4, RBAK, FCN1, ZNF813, COPS7B, DIS3L2, FAM219B, ARHGDIA, RNF6, LAPTM5, PHKB, HIPK2, XPR1, CDHR3, CRTC1, SPTBN2, BIRC2, ZDHHC17, ATP8A2, LIPA, FAM153B, FAM21D, COG4, MTSS1,
TMEM80, COPG2, CDK13, OSBPL8, LRIG1, PKNOX1, LRP2, ELOVL2, ANKH, RPSA, BTG3, C1orf167, NR1I2, EFR3B, IMP4, IL18BP, CCNH, GALNT11, PRDM10, TMEM74, SYT13, GAD2, SACS, METTL3, ENDOD1,
YKT6, PSEN1, VPS26B, RPL10, CHPF2, TMEM50B, INPP1, SETBP1, CREB3L1, PRKX, FUZ, ROGDI, ZDHHC14, SYVN1, RLIG1, SULT1A2, CAT, CNNM3, PAK3, HDDC2, PCSK1N, BRD9, PCDH20, SECISBP2L, CDC42SE2,
SLCO6A1, TCEAL3, GPR158, GATAD2B, LUZP2, BSN, KMT5B, CEACAM1, DNAJB11, PER1, TRUB1, SNIP1, UBE2D3, TMEM151A, CBY1, VAPB, FGF12, TTLL11, NPEPL1, SPPL2A, SLC39A7, BRD3, SSPN, SLC3A1, LNX1,
KCNIP3, GGACT, NME3, TGIF2, HEG1, ADNP, RAB30, ZSWIM8, NUP58, FLJ22184, ATIC, GLP1R, NEUROD6, VAMP4, DHX32, ZNRF2, ADHFE1, RNF31, SUSD4, OGDHL, CLCN7, DNPEP, C11ORF48, RPP38-DT, SYP,
RAD52, LYL1, CILK1, VPS13C, TAF5, B9D1, TSG101, RWDD4, PGS1, MED19, TERF2IP, PRCC, AHCTF1, EML3, SAMD9, UTP20, PALB2, CELF1, TADA2A, MAGEH1, HS3ST2, C6orf89, TSPYL1, AJAP1, METTL16,
TTC33, CNOT3, GPR146, TXNL1, TMEM8B, HABP4, MAPT, DGKI, DYNLL1, TRIP11, C17orf58, CRIPTO, HNRNPC, NRG3, KLK6, JADE2, GFRA2, SYN3, PDGFB, JAM2, REPS2, UBE2Q2, TNRC6A, SLC23A1, PIP4P1,
SEMA3F, CBX2, ORMDL2, B3GALT1, TCEA2, DEDD2, ITM2A, PLD3, TMEM92, SYNPO, SCO2, ARID1A, CD58, KCNA2, PNMA2, CSMD3, MRGBP, SMARCAL1, DYSF, RHBDD1, DNAJC30, LIG1, AWAT1, OTUD6B, RBBP8NL,
ATG101, CFAP68, GBX2, CHL1, CCDC90B, SETDB1, SH2B2, ANKRD37, TSLIG3A, MRPL57, RBM28, KCTD2, TMEM138, TBC1D15, ASB3, PCDH8, TEF, AK2, RPS15, ARMCX5, CARM1, DAPK1, CENPV, KCNH1, ZFP3,
TAS2R14, SLC39A1, CPEB4, PABPC1, C16orf89, FAM13B, JPH3, GSTO1, PAIP1, NPL, SOCS4, EBAG9, TMC6, WDR74, DOCK9, NCOA4, DBP, LAMB2, HLA-G, PSMB6, NIPSNAP2, STOML2, ZNF488, WDTC1, FBXW2,
BRAT1, TMEM106B, LAPTM4A, FIBP, MTCH1, MRPL3, ACVR1, CAMKK2, LPXN, FAIM, GCOM1, C1QC, PEX10, FBXL3, DHX35, CEP20, USP34, CNOT4, C12orf43, ABCA10, NDUFB10, QPCTL, KPNA3, B1H0U8, EIF2A,
IER5, GEMIN8, C1orf35, ELAVL1, MED8, BTN2A1, KCNQ5, ATF1, NELFE, PQBP1, ZNF721, ZMAT2, DAW1, AFF4, ZIC1, REEP6, FKBP8, SRPRA, PRKCD, ZNF726, CEP85, COMP, PCNA, ELK1, CHAC2,
SESN1, TMEM131, VAMP7, DDX27, ATP5MJ, ZFYVE1, TIGD6, COL28A1, GHITM, GPC1, RSPRY1, SIRPB2, EIF3M, GON4L, C4BPA, ASAH1, PXMP2, POFUT3, DET1, FANCF, ATXN7, ENTPD5, PPM1M, TESK2, GSS,
SLC8A3, H2BW2, CRAMP1, LMBRD2, SF3B2, DYNLL2, CAMKK1, BRMS1L, CAP2, SACM1L, VPS37B, LARGE1, HMGN1, ZNF79, TMUB1, FSD1L, KDM1A, CNPY3, PLAUR, TUT7, MKNK2, TIGD3, DONSON, MARK4, RPL6,
GEMIN7, MMP17, TARS3, AFG2A, RECK, F8A2, RIMKLA, NDUFS6, ARHGAP10, AGAP4, COPZ1, FMNL2, DGKA, COL11A2, TCF3, MDN1, TLCD3A, PALM, DCLK3, ALCAM, EFNB2, PSTK, TUBGCP5, SNRPB2, PPP1R14A,
IGFBP5, ARFGEF2, DNAJC9, TEX2, NECTIN3, MTUS1, NHSL1, RB1CC1, CPT1A, ABI1, BRD1, ATL2, LDLR, ANAPC16, FAAH, CROCC, SAMM50, PRUNE1, BCAN, ARL5B, MRPL52, ADGRF1, JUNB, MCHR2, NARF,
SLIT1, MCTS1, KCNMA1, INTS14, RAP1GDS1, ACTR10, ABL1, CCDC18, HYI, WLS, CYB5R4, PGGT1B, DENND2B, PDCD6, SLC7A1, ENHO, CALY, GZF1, AKAP11, PUF60, RNF7, GTPBP4, HTR2A, CLPTM1, ZBTB24,
GALNT15, EIF2S3, TDRD7, FLNC, PPP1R1A, SF3B1, PCNT, ACSBG1, GPRASP2, PPP4R2, AKR1A1, MAN2A1, TK2, MLLT3, ZNF557, TP53INP1, EIF1B, SLC7A5, GGCT, MEF2C, PABIR3, GDPD5, PSMA4, MYO1E, RPIA,
MTDH, CRELD1, KAT5, DNASE1L2, HAUS1, CDK5R1, COL4A2, CHMP7, UBALD2, PTPRK, ATP1B2, SLC37A3, GDE1, EIF5, CHGB, VEGFB, NXPE1, ZNF235, SIK1, SLC30A10, FKBP9, PIK3R2, USP28, CUX2, PSMC3IP,
EMC10, MLF2, EPHA5, DVL2, NONO, PAICS, GREB1, FAM193B, OLA1, RPS6KB1, DNAJC17, MRPL18, SGPL1, OGA, FAM222B, ZBED10P, KLC4, FUNDC1, MRPL41, ATP2B3, RPS10, HMX1, PRKCZ, RBM6, TSLIG1,
CCDC85B, MYT1, TRIM37, RPS6KA4, MRPS6, YY1, ZNF541, SLITRK4, NWD2, ASXL2, PVALB, QSER1, POC1B, EP400, GABBR2, NEFM, TCFL5, BIN1, ZNF711, MAGT1, EPB41L1, DYNLRB1, KARS1, ABHD2, DCAF4L1,
NFAT5, CAPN1, CD14, RAB35, UFSP2, PSMA7, EFEMP2, DDX5, DAZAP1, LRRC58, TESPA1, RBMX, SURF4, COPS4, ARL4A, CENPL, TPRG1L, CCS, SYTL2, POLR1C, MAN1B1, ANO10, DMAC2L, RALGPS1, LRRC37B,
SELENOS, ZFAND1, MICU2, HEATR5B, BPHL, NKX2-2, CCT3, CLPTM1L, PRKCA, TNPO1, FOXN3, PEX14, KLHL30, TTC17, SLC9B2, PHF10, RTN4RL2, KCTD16, SPIRE2, CFL2, WIPI1, FAM76A, REM1, RINT1, ESAM,
PREPL, PRKCQ, SBF1, GNAI1, HBP1, DNAI3, NFIB, ATP6V1E1, SYCP3, CKAP4, MRPL1, CYP4F11, LGALSL, KDM5C, HGS, KYAT1, AAMDC, SNX11, SLCO4C1, GDAP1L1, NIT2, CYBB, METTL13, KLHL23, TMEM59L,
CYP2A13, POLE3, POMGNT2, NUMBL, PCF11, LIMK1, FBXW7, FNIP1, RIOK3, STX11, EXT2, COL6A1, FBXO6, PRDM8, REM2, DBNDD1, RAB18, CSNK1A1, ANAPC4, RIC8B, KLHDC3, ASPHD2, PKP4, UPF1, UBXN2A,
KLK1, NEK3, NEBL, CCDC62, STMN4, RFTN1, RCOR1, ANP32B, NMT2, BCAT2, FGF14, TRUB2, EIF4G3, GRIPAP1, ASB6, SELENON, PGAP6, LMNTD1, MPPED1, GADD45B, GRIA2, FUT3, PNKD, METTL22, UHMK1,
ZYX, MGAT2, TRPC1, DMGDH, NF2, FAHD2A, ARF6, TEX10, ACKR5, BCL9L, NFRKB, PNMA1, NSMCE3, BAX, VPS37C, PRMT6, ADAM15, SH2D2A, PGPEP1, FAT4, CLDN5, LSM12, ZNF653, RAB33B, RNF181,
PPP3CB, MUL1, BTG2, TMEM53, GABRA1, SYT1, MRFAP1L1, FUT2, HOOK3, GPR107, ALDH6A1, PLTP, SLC4A1, SLC35H1, S1PR1, EYA1, BTBD8, TANK, SUB1, PDK4, APOC2, PDE1A, TBXT, MRPL12, PTGES2,
HPS4, GSTM2, SPCS2, RFX5, OXR1, TRMT61A, IRF2BP1, PHB1, ALKBH7, FOSB, BAZ2A, ZNF91, HOXD11, TMEM237, CECR2, SS18L1, C1orf56, CMBL, UFM1, GPSM1, MRPL54, CAVIN1, TAF15, HEATR5A, GSK3B,
CDH11, ATAD3B, MOG, POLD1, CNIH4, KDM3A, SMARCA1, PPIL4, HIVEP3, NDST1, ACP6, MPC1, CFAP410, FTSJ3, SGTB, GLS, PGAM4, IL34, PRSS54, NIPA1, MCF2, ATXN10, CHMP6, EPN2, MAX,
MAGED1, IRX5, MIEF2, MICU3, NRXN2, PIGS, EIF3G, RPL9, CMKLR1, KCNK1, PTEN, FUBP3, ATP5F1C, HOMER3, CYRIA, STRADB, TMEM245, MTPAP, ERP44, ADAM22, AP2A2, SMC5, BLMH, ANAPC11, FABP6,
DNAJC10, ERI1, NDST2, NDN, DMKN, STX3, PSRC1, TRIM35, DBF4B, FBRS, MED7, PHRF1, EHMT2, SLC39A10, RELA, CNST, FGD1, WBP2, ETFA, COMMD7, LMO2, EIF3A, PRPF4, CAAP1, ING4,
ZNF48, PDZD2, ARHGEF6, HPCAL4, DUSP16, FBXL2, VPS4B, ADD1, EPHX4, CSRNP2, SALL2, PRM2, ANXA6, TMBIM6, PIK3IP1, PDS5B, SYNPR, CHERP, CNBP, SMUG1, CHAF1B, ABHD12B, PABPN1, CPT1C, ALDH5A1,
FRZB, RNF11, BTN3A1, DDA1, MAPKAPK3, KDSR, RPP25, PRKAR2A, GPHN, UPF3A, VPS33A, HSPE1, RAB11FIP2, POLH, MPZL1, KLHL8, GABRB3, SUGP2, TAGLN, RPL36, SRP54, PLEK2, WFDC1, MARCHF7, LILRA4,
PTOV1, RABL3, APOD, AQP6, DAG1, DTX1, CPNE6, FOXJ2, RABGAP1L, STEAP2, LIN7A, CSTB, ZNF329, ID2, NOL3, ZNF230, EXOSC6, DAGLB, NFATC1, LY6H, HERC1, RHCE, SPNS3, RNF40, TXN,
BCCIP, C1orf198, EIF5A2, ELAVL3, CARMIL2, POFUT2, DDX21, CSNK1E, NECAP2, BCL6, MED11, DDIT4, DCUN1D2, BCL7C, IREB2, ZC3H12C, USP6NL, CLMP, MRPL48, TNKS, SIPA1L1, FABP5, TAOK2, ZNF780A, PTPDC1,
TMEM41A, SEC62, EHD1, CNTROB, EFNA1, HNRNPF, CCDC7, PRAP1, CERS6, TWSG1, STXBP3, PLEKHA5, CDS2, SLC45A4, PCDH7, PRR13, COX7A2, GASK1B, SLC33A2, METTL21A, PIGZ, CD164, NHSL3, AQP11, PBRM1,
ATP6V1F, SLC5A6, PRPF39, WSCD1, SREBF1, GSTT2, OCRL, PTPRB, PDGFRB, CDK10, RPS3A, ENTREP3, NDUFB1, EXOSC7, RIMKLB, ACY1, HDAC5, KIFBP, SHANK3, MRNIP, L1CAM, RWDD2A, FOXRED2, SLC14A1, HSPB1,
TIMMDC1, ERGIC3, ERF, PPP2R2D, FBLN1, STMN1, NUDC, CCDC3, IGSF11, UGT8, MUM1, EMSY, KMT2C, SLC16A1, VIL1, ZNF8, PCDHAC2, GAA, PLPPR4, NXF1, LUC7L3, ERMN, DHX38, RMDN3, SIRAL1,
ZMYND19, PHPT1, DYNC1H1, RPL8, RLIM, TAOK3, OPCML, DCUN1D5, USP38, CAPZB, LRTM2, KCNQ2, STX16, HNRNPL, RALY, PNMA8B, ABCA2, NAA16, CFL1, ZNF213, ISLR2, PPA2, MCAM, DOP1B, PIP5K1C,
SRI, GRIN2C, BROX, ZNF574, CDK5, CASK, TTC9C, HDAC11, RUVBL1, MYO1C, RUSC1, PPM1G, C2CD5, HADH, MRPS7, EIF4EBP1, EEFSEC, SLC28A1, WDR54, ADCY7, AP2A1, ZNF384, CSAD, UEVLD, STXBP6,
RAB27B, HDAC7, FXR1, JOSD1, SLMAP, GDAP1, PITPNC1, RCAN2, PPP4R1, AAGAB, BRWD1, SMYD5, ZNF417, PCDH9, OVOL1, NUDT14, ASPSCR1, MRPS23, ESRRA, PILRA, JARID2, SLU7, DIXDC1, SSH2, CUX1,
TCAF1, SLC29A4, UBAP1, KLF16, SLC5A2, SLC25A23, HNRNPA0, MICAL3, CDKL2, ARHGEF1, ATP5F1A, GALNT18, APBB1, HMGN4, DDB2, RBM39, SLC38A1, CWC27, PTP4A2, HS6ST2, AXIN2, POFUT4, PHF6, RSBN1L, MFAP3L,
NKX2-3, RAB5C, AKIP1, LCN8, SGSM1, GYG1, TNFSF4, SNX19, TIMM21, CCDC174, MUTYH, SDC2, WSB2, E7EQU4, CHTF8, NIPBL, NEO1, AZGP1, MED23, FAM117B, PAN3, USP48, OPALIN, LZTS1, SERF1A,
TMEM259, CPM, ARL10, BRI3BP, ANKRD36BP1, MAST4, KAZN, ZNF605, ADGRL3, CACNA1A, RLF, PSMB1, ENTPD4, ACP1, DGKE, ARNT, DHRS2, EIF4ENIF1, SEPHS2, SIAH2, GRAMD2B, PTPRS, ZBED1, YIPF2, NUDT4,
SMIM14, KAT7, NCOA1, STUB1, CBR1, MRC2, HCCS, AKT2, DMWD, ZFHX3, CENPA, SPTB, RAD21, DOCK7, ARHGAP12, CABIN1, SUMO1, ELOB, CALB2, OBSL1, PLP2, SRSF5, CYFIP1, ATXN1, SRA1,
ZNF143, ACSL1, RBM17, SRPK2, SATB2, TIMM13, TSPAN7, NRXN3, HMGB1, TAB1, ATP13A2, POTEF, TIA1, CLPX, CCND2, PIGC, NT5C1B, ELMO1, ABHD12, SFRP2, SPEN, C1QL2, PANK3, PLOD3, RASSF2,
MTHFS, SLC1A2, GABRG2, CARMIL3, RPAIN, ARK2N, PHF21A, ZNF264, GPAT2, ZNF148, TPRKB, ITIH2, POLR3H, SNTG1, EME2, DENND6A, INTS13, SRSF9, PACC1, CCNL2, GREM1, ADCY5, TRIM52, NGDN, ARID5B,
ACOT4, DNAJC2, MAN1C1, MAN2C1, YTHDC2, OSBPL3, ARHGEF2, VSTM4, MON1B, LYG1, ZBTB3, PYCR3, TPRA1, NAP1L3, TFB2M, IVD, RTN4, TBC1D13, TOGARAM1, DYDC2, NCLN, TRIM36, ZNF576, TMEM223, SAMD11,
RGS18, MARCHF4, CAMSAP3, SLC35E1, ZNF536, STK16, VIPR1, NMB, KAT14, MPHOSPH10, CCN4, BRD4, EXOSC3, ABCG4, BTBD7, MICAL1, SNRPA1, CDK4, CTDNEP1, DCAF12, ASAP2, NCOR1, KRTAP3-2, MTG1, DCTN6,
HS2ST1, RASGRF1, MTMR7, ZNF660, CXXC5, USP31, VAC14, MKRN1, SERF2, TRAM1, OSTM1, CDH5, GPATCH11, GAREM1, DDX10, KIF16B, TLE3, ADAMTSL3, ELF2, KHDC4, RBBP5, PTRH1, ARMC8, OSR1, ZZEF1,
GAD1, PARP10, DUOX2, SEC14L2, UNG, ATP6AP2, TMEM260, ZNF704, SLC25A37, PHF7, RERE, PPP1R1B, CYP2J2, PON2, MCEMP1, GPRC5B, MRO, MRPS11, PRKAR2B, HSPA4, CLTA, ELOA, IFI27L2, AP3B1, RAF1,
TIGD1L2, CHRM1, EXOC1, NOP2, EXOC5, FAM111B, NCAPG2, SNUPN, IER2, GPR153, SGK1, ZNG1A, SUGT1, DNAJC11, PDPR, CD2BP2, PPP2R1A, YAF2, GUCY1A1, TSSK3, EPS15L1, CSRP2, NASP, ZC4H2, ZMAT3,
GABPB2, DPP6, FCHSD2, TMED2, RPL26L1, CCN2, SORD, FRRS1L, CACNA1D, MTX2, ST14, CYP2A7, CDH7, MYL12B, SPIN1, GNA12, MORC2, MPHOSPH8, ARHGAP23, C2orf42, PPP6R1, CCT2, GALNT1, SERPINE2, ANKRD9,
TPTE2, CRIP2, IPPK, APBA1, RPL14, PFAS, ADAM9, KCNH6, CENPH, C1orf122, CDIPT, ZDHHC20, B4GALNT1, RIOK1, DNAJC4, LYSMD4, MBD2, DPAGT1, LAMTOR1, CNTN3, ZNF479, HACE1, PDK3, MARS1, COPRS,
ILKAP, NUP153, SLC22A23, AFAP1L2, JPT1, MIER3, USP25, SLC30A1, UBE3D, GFOD1, CNOT6L, RAB9B, PENK, MRTFA, NIBAN2, API5, HPF1, TM4SF1, USPL1, ACER3, HYAL1, RPL37A, TCP1, KIAA1586, EGFL7,
GABBR1, FLNA, ZNF680, LSM7, ACTA2, ZFYVE19, GNG13, PSMD14, VPS51, ATOH7, TMED8, KCNH3, PROSER2, FLT1, TLK2, SKI, FAM171A2, JMY, SIN3B, NSMF, LRRN1, FAM174C, HK1, EIF2D, P2RX2,
CNPY4, SERHL2, TNS1, KRTAP4-2, STAP2, FGFR1, H1-8, COQ8A, LYPLAL1, KCTD7, SDK1, JMJD7, GPR22, PITPNB, FAM168A, PPP2R5D, ADGRB1, MTIF3, B4GALT3, CYB5D2, NRK, CX3CL1, SSH1, WDR31, SGSM2,
ACADM, LRFN3, JTB, TJP1, ABCC1, ZNF326, SNRK, MFGE8, TRNAU1AP, LRRIQ3, USP10, MUC3A, ZBTB4, CHN2, SLX4, VWA8, DLK2, VPS33B, CD99L2, BRD7, ZNF579, NUDT1, CRYBB2, RAP1A, WDR75,
PPP1R15B, ZKSCAN7, ZNF597, FXN, ZNF649, TCEAL7, ZBTB38, CLNK, TXNIP, DBR1, C1QBP, MOXD1, UBE2L6, TFRC, GJB6, ACOT11, ARF1, PCDHB6, ABRAXAS2, CDRT15, RAB14, AK4, SLC60A1, NAGA, XAGE2,
HMGXB4, PTPRO, EIF4B, MDM4, STOML1, NLRX1, RFC2, TRIM3, PCP4, BRD10, SPOUT1, MRPS34, IPCEF1, ANKRD30B, TUBA8, TTC5, PFDN6, PRPF40B, SHC4, TMEM192, CTSZ, THTPA, PLA2G2C, GNPDA1, CUTC,
DAB1, MACROH2A2, ARRDC4, CKAP2, GINS2, AC115618, ZXDC, ZNF24, ZNF134, ZNF746, COLGALT1, HEXB, CCDC34, MAN2B1, TEDC1, S100A10, SRRM2, STK38L, ROCK1, KCNK9, SLC16A6, LSG1, MAPK10, FBXO2, ACO2,
PRADC1, LOC100506127, HEATR9, SLC39A4, RPS4Y1, ZBTB21, TAC1, DSTYK, BBLN, GLI3, CGAS, FBXL12, MTURN, TRIP13, RNF146, IKBIP, LRRC8B, PAF1, PSMC5, SPTSSA, PRMT1, CFLAR, UVRAG, CPNE5, NGRN,
AXL, CHST2, RGS5, ARHGEF17, BRI3, KLHL24, AVPR2, DNTTIP1, NR1D2, KIF1C, GNAO1, ZFAND3, TTYH1, USP1, CAMK2N1, CSTF2, TRIM8, IGF1R, CYB5R1, RPL11, PPFIA3, BNIP3L, TSC2, NUP93, MEGF10,
POLR3G, TAMALIN, SNTB2, CFAP97D1, ATP2A1, ELP2, ARL8B, NXPH1, ARPC4, SLC25A12, SYAP1, CEP68, MANEA, NSF, C22orf46P, MCM4, GPBP1L1, MGRN1, ARVCF, CPSF7, GABRA6, RPRD1A, GPX3, RNPEP, TRIM23,
H1-1, MRPS33, UTP23, PSMG2, LILRB5, KCTD3, NCAN, TAF1, GTF2A1, KCNC3, SV2A, UBE2V2, RPS15A, KCNAB2, TXNL4B, IQCE, E9PAM4, MRPL39, LCA5, LMAN2, H3BLX2, CRB2, ETFBKMT, DPP8, GDF11,
LGMN, DNM3, HAMP, SMC3, PKDCC, RPN1, ECSIT, PEAK1, PPFIBP2, INHBB, HLA-DMB, PHF13, PAXBP1, PYROXD1, PRKAR1A, B3GNT6, BPGM, COXFA4, NFASC, MMP24, ATF5, SSR2, RARS1, PAFAH1B1, FPGS,
P2RY12, CNTRL, LLGL1, ATAD1, SEL1L, INPP5J, CNPY2, NEXMIF, CCDC8, MSH6, C1orf115, CD163L1, FKBP1B, NUAK1, IL1RAP, CDKN1C, CD63, PNKP, PDIA3, TECPR1, IFI30, TMEM132D, ABHD11, CHCHD5, DHX8,
POLD2, SIRPB1, NES, MAST2, CACTIN, AKAP6, MPHOSPH6, TAOK1, TMSB4X, DZIP1, MRPL32, HSPB8, EXD2, STAM2, RBM27, PI4KB, HPS6, PCDHB14, UNC50, NKTR, NFYB, COX15, ZNF28, PAIP2B, HSPA14,
RGR, KRAS, KCNK13, PIM2, RTEL1-TNFRSF6B, DOHH, WDR59, CNOT1, VWF, GOLIM4, PCIF1, CLDND2, SLC36A1, DYDC1, TMEM147, CTNNBL1, SAFB, CETN2, HYOU1, RBM4B, LSM3, POPDC3, ADGRB3, ZNF211, FDFT1,
EXTL3, FRA10AC1, CARTPT, PSAP, AK3, NUS1, PRDX4, ARHGDIG, SSTR2, MRPL19, PARVA, DNAJC6, PIK3R4, ADAMTS18, AMER3, MARK1, PLGLB1, CHD9, INPPL1, BBS4, RBMX2, MAL, SERP2, GNPAT, TNFRSF10B,
REXO4, NPR1, ANXA4, PRKRA, DPH6, TRIM11, SCARA3, MMACHC, PI4KA, WDR43, TPCN1, AATF, EML2, HLCS, NKIRAS1, STX19, EGLN3, CUL4A, JMJD4, ALG5, NLGN3, PATJ, HECW2, COX5A, EVPL,
GRIN1, SH3D19, CACNB4, ANOS1, MPI, PSKH1, TCP11L1, HTR6, KXD1, NDUFS1, MUSTN1, PPP2R2C, ICE1, MIS12, BOK, PTPN4, ONECUT2, RABEP1, ZC3H7A, PLCL2, MOB2, RXRA, ENPP4, CKS1B, PHF3,
HPN, ATP1A1, KDM4B, ENTPD7, GABRA4, DRD5, MAML1, CDKN1B, ALS2CL, PRPF38A, SIKE1, STAT1, ZBTB1, KANSL2, EIF3J, PLPP7, MOCS3, WASHC2A, PEX19, PTGDS, MYO18B, TASOR, SHD, SLC17A6, USP20,
EFNA5, SSR4, ST3GAL6, C1orf216, MKLN1, NUCB2, CTDSP1, ARMCX6, GPR141, NPAS4, NLGN4X, NANOS1, RHBDD2, SPG21, MRPS18C, ZFP62, PAM16, ATOX1, APBB2, AR, MT1E, CAVIN3, DBN1, DHRS13, JSRP1,
DAP3, PLXDC1, NEDD8, MED12, IL17RA, SLC35B1, RAB2B, EZR, TERF2, FOXG1, ASRGL1, RAB6A, PAPSS1, CLCC1, HSD17B6, TLCD4, RABL6, USP8, HIPK4, SELENOT, ASH2L, MAPK14, UBLCP1, RGPD8, RASSF3,
NDUFV1, LANCL2, HORMAD1, DYNC1LI1, LRRN3, GPD2, CDC27, GET4, FMNL1, ITPA, C19orf44, METTL6, KEAP1, PTGER1, ICAM2, RPRM, SMARCD3, TK1, MRPL42, LHX2, AP1AR, IFNGR1, SUMF2, KPNA5, C1QA,
OGDH, LARP1B, KDM2A, SH2B1, DMTN, DUS1L, CBFA2T3, ARHGEF10, SLC8A1, IKBKB, MRPS5, ZER1, CMTM4, SLC25A29, MTIF2, FKBP15, FBXL16, UBQLN4, KIF12, DST, NOL9, DLC1, HOMER2, CFAP97, CA10,
XYLT1, ANKRD52, UBXN6, EMC4, PROSER3, CCDC32, SEC24C, MLLT1, IGFBP7, TBL1XR1, CTDSPL2, GRIN2D, TMBIM1, FCRLB, ATP6V0D1, AMOTL2, ADRM1, IDUA, TOB1, RNF41, SH3BGRL2, TRMT6, IDS, RETREG2, CA11,
NKX6-1, SCRG1, TYK2, ERCC6L2, PRMT2, HOXA5, OXCT1, TYW3, EDIL3, SHC1, PTPRZ1, SOD2, KCTD17, MMAA, ABHD14A-ACY1, FTSJ1, GPC5, ZBTB37, SRFBP1, ARF4, ZFYVE21, DENND2A, PPP1R15A, ACTR3, CCNDBP1,
ERLIN1, HSDL2, TPR, CHPF, RGMB, RGS6, NCOA3, APBB1IP, CELF4, ANKRD46, FGL2, SHISA5, TMEM178A, MTMR14, SIRT3, TMEM39B, NKAIN4, MACROD1, MRPS28, PPP1R12A, RAB3IL1, FAM50A, STON2, CYTH1, FAM177A1,
MFAP1, ETNK1, OXA1L, NLGN2, ARRB1, STRIP2, BBS10, TGM7, MRPS25, ZNF823, TPD52L1, GGA3, CDYL, NUP50, INSIG2, PPIP5K2, LRSAM1, C5orf15, CCN1, FCHO1, ATP5MK, KCNA1, ASAP3, TUBGCP3, NAPA,
RANBP1, LIMCH1, GPR19, PLPPR1, SBF2, CPLANE1, FIG4, FYN, NKAP, SNW1, RCBTB1, PDIK1L, ZFHX4, C19orf33, STXBP5, TSR1, AFG3L2, CC2D1A, CWF19L1, SHARPIN, CCDC71, FAM13C, USP9X, HEXIM1, RPS18,
FOXC2, CCDC73, SGIP1, LINC01551, MTSS2, AQR, CBX3, RAMP1, ADCY9, ADCY1, MYO6, SRP9, RNFT2, FBXO32, ZBTB43, RNF20, OTOS, PORCN, ZFTRAF1, NLGN4Y, EIF2B4, PTPRA, ANKRD26, STAMBPL1, RANGRF,
ASPRV1, INTS10, ACACB, CCNI, DEFB125, DNAJC15, MRPL10, CCT7, GAS2, LRRC41, ZNF562, HSP90AB1, DSCR4, AGBL5, RIT1, RPLP1, SEC16A, PARP1, NAP1L1, DMAC2, LIG4, PTBP3, SLC2A13, ESS2, TBC1D24,
FAH, DPF2, GFAP, MCHR1, ADAMTS10, TRIM69, TMEM97, DNPH1, PSD2, AKIRIN2, CYB561, ABLIM2, ZNF816, SNX12, NOB1, LOXL1, FBXL18, IFT52, ARL5A, H3-3B, MRPS15, TAF9, INTS2, MTMR10, PIN4,
GTF2B, COMMD3, ZNF362, HMGA1, TRMT10B, SLC7A14, ACAA1, REC8, PREB, PPP1R36, PER3, HIGD1A, STAB2, TCAIM, TBC1D7, SLC9A6, DLGAP2, LOC101060037, ENTPD6, IQSEC1, HP1BP3, RUSC2, DCUN1D1, HOXB8, MAPKBP1,
GRAMD2A, TRIM32, TMC7, RFFL, EHD2, ITGAE, G0S2, PRKAR1B, SEC61B, ESYT1, TIMM44, DBNDD2, CTSK, TIMM23B, ZNF595, CAB39, ATF4, CLHC1, CYFIP2, ZNF284, TAF1D, CCDC157, CUL9, FCF1, HTR1A,
PIGH, CEP19, MAPKAPK2, MRAP2, PLD5, PPP1R16A, FAIM2, KLF7, MAST1, STX2, SNPH, DHRS7, SLC6A17, YRDC, NOL6, TMEM108, POP7, SERPINI1, NCF2, MRPS10, MAP2K4, TSPAN33, MGST3, EPB41L2, APBA2,
CSNK1D, MYO1F, CELF6, MT4, NFYC, TLR6, KLHL7, TPD52L2, RNASEH2C, CYP20A1, SNX2, GAN, ODF2L, NUTF2, ATL3, FH, MYCN, DNAAF2, DTYMK, NUCKS1, CCNYL1, LTA4H, ELAC2, PSPH, DACT3,
SIDT1, RAB15, ERMARD, SLC30A6, CLIP4, RPL15, EVC, OXT, CCNK, ENPP5, LRRC57, AARS2, CLEC18A, UBL3, SYPL1, C2orf15, TRIM27, STAT2, ZNF184, ALDH9A1, YPEL1, TRIM59, PCDHB10, KLHL2, WBP1L,
GADD45A, FSCB, FAR1, PICK1, CDK5RAP3, RAPGEF5, NEDD4L, FXYD6, EMC9, MBL2, S100A13, NEUROD2, AIF1, ZBED4, PHAX, NCEH1, YME1L1, ARL2BP, PLCD1, ARFGEF1, CCN3, AMIGO1, SLC17A7, ZNF586, DDHD1,
CTNNA3, MRPL45, ZFP64, CRIP1, FOXRED1, PCGF2, PIK3R3, TPST1, ESPN, SF3A1, ARSG, MMP19, TMPRSS11A, FBXO27, HNRNPH2, GLCCI1, ARNT2, ARHGAP18, EFCAB13, PMP2, HSFX1, DCXR, SLC49A4, THNSL2, SNX13,
EPB41L5, PPP1R37, BAP1, TMEM129, DDX42, HSPA1B, ALDH7A1, NDEL1, ADRA2B, UBIAD1, ZDHHC19, ZNF26, SCD5, ARPP21, TMEM44, ZC3H11A, HAUS2, MED13L, TM9SF3, ACVR2B, APPL1, LMNA, STAU1, PSD4, LNPK,
WWC1, RPS13, ZDHHC16, STARD5, TAPBPL, SYNJ2BP, TMX2, DNAJA2, PRSS23, RPL35, SELENOW, GOLGB1, GLMP, CEBPD, ZBED8L, AKAP13, CDK5RAP1, UBR7, ADAMTS15, KMT2E, SLC43A2, IFT22, VWA1, RBM25, USP36,
GPER1, FLRT3, SRF, GP1BB, PTER, RSL24D1, NAT14, GNG7, PPP3R2, UBQLN2, ESYT2, QTMAN, LIN28A, SS18L2, AS3MT, CHD3, MLX, EPHA7, CYTH3, WDR41, POLR3E, OSBPL6, SLC13A5, PLA2G4C, PRNP
